Organism: Homo sapiens
Source: Harmonizome dataset HuGE Navigator Gene-Phenotype Associations
Set type: phenotype
Association: gene-phenotype associations by automated GWAS curation
Measurement: genetic association by text-mining

Genes (20):
LPIN2 UGT1A1 LPIN1 ACTN3 SLCO1B1 AMPD1 CYP2C18 MYLK TNF HSPA1B CKM CYP2C8 MYLK2 ACE CCL2 HADHA IL6 LPIN3 CCR2 HBB

Set: Rhabdomyolysis
Breakdown of muscle fibers that leads to the release of muscle fiber contents (myoglobin) into the bloodstream. (Human Phenotype Ontology, HP_0003201)
